Helicobacter pylori 52: curated Gene Ontology annotations
Source: UniProt-GOA
Evidence codes: ISS sequence or structural similarity

plasma membrane (cellular component, GO:0005886)
- ccoP (Cbb3-type cytochrome c oxidase subunit CcoP): located in, ISS
